Compound: RO4508348-000
Species: Homo sapiens
Database: Probes & Drugs

Targets (8):
- AAK1 (AP2 associated kinase 1): inhibitor; biochemical pActivity 5.89
- CSNK2A1 (casein kinase 2 alpha 1): inhibitor; biochemical pActivity 5.85
- FLT3 (fms related receptor tyrosine kinase 3): inhibitor; biochemical pActivity 6.2
- CSNK2A2 (casein kinase 2 alpha 2): inhibitor; biochemical pActivity 5.9
- DYRK1A (dual specificity tyrosine phosphorylation regulated kinase 1A): inhibitor; biochemical pActivity 6.13
- ATM (ATM serine/threonine kinase): inhibitor; biochemical pActivity 6.5
- CLK1 (CDC like kinase 1): inhibitor; biochemical pActivity 5.84
- CSNK2A3 (casein kinase 2 alpha 3): inhibitor; biochemical pActivity 5.85
